# PMC3398465 F4

Organism: Homo sapiens
Source: Enrichr library PFOCR Pathways 2023
Set type: genes read from a pathway figure of a published paper
Resource: https://pfocr.wikipathways.org/

Genes (20):
- SMO (smoothened, frizzled class receptor)
- GLI3 (GLI family zinc finger 3)
- PLXNA1 (plexin A1)
- ITGA3 (integrin subunit alpha 3)
- FGF7 (fibroblast growth factor 7)
- CS (citrate synthase)
- SEMA3A (semaphorin 3A)
- TGFB1 (transforming growth factor beta 1)
- EGF (epidermal growth factor)
- HBEGF (heparin binding EGF like growth factor)
- EDAR (ectodysplasin A receptor)
- BMP4 (bone morphogenetic protein 4)
- FGF10 (fibroblast growth factor 10)
- FN1 (fibronectin 1)
- SPRY1 (sprouty RTK signaling antagonist 1)
- CDH1 (cadherin 1)
- CTNNA1 (catenin alpha 1)
- SHH (sonic hedgehog signaling molecule)
- FGF1 (fibroblast growth factor 1)
- SEMA3C (semaphorin 3C)

Study: PMC3398465
